Organism: Mus musculus
Source: Gene Ontology annotations
Aspect: molecular function
Evidence codes: IBA biological aspect of ancestor; IDA direct assay; IEA electronic annotation; ISO sequence orthology

Genes annotated directly (1):
- Hal: enables, IDA PMID:8486363; IEA; IBA; ISO

GO term: histidine ammonia-lyase activity
Catalysis of the reaction: L-histidine = trans-urocanate + NH4+.
Identifier: GO:0004397
Parent terms: is a ammonia-lyase activity
